Organism: Homo sapiens
Source: Harmonizome dataset GeneRIF Biological Term Annotations
Set type: biological term
Association: gene-biological term associations from literature-supported statements describing functions of genes
Measurement: association by literature curation

Genes (78):
COMT, HLA-DRB1, GRIN1, DTNA, ABCA4, GCK, SGK3, SOD1, ATXN3, DNAJB6, TTPA, ITPR1, MET, NOTCH1, MYO6, GRIK2, SGSH, CXCL9, PRNP, HES1, GDAP1, APOA1, VCP, NOS3, HLA-DQA1,
HSPA4, PANK2, CBS, MRE11, IL1B, HES5, DCTN1, RELA, APOC2, CYP2C19, KCNQ1, SPG7, PINK1, SYP, WASF3, DRD3, CACNA1A, MTHFR, KCNE1, FOXP3, SERPINA1, TRAPPC11, TTBK2, SNCA, SGK1,
APOBEC3G, ATP2A2, CD1D, A2M, HLA-C, TWNK, SCN5A, HLA-B, RELB, CHRNA4, CYBA, P2RX2, CLU, FGF2, TRB, HLA-DQB1, SGK2, MPZ, STIM1, CYP1A2, FZD2, AFG3L2, DNAJB1, B2M, OPA1,
CMA1, NFKBIA, NAT2

Gene list: slowly
